FLNA (Homo sapiens): relations recorded in curated interaction databases

FLNA interacts with AAR2 (BioGRID) [PMID 28515276]; AARS1 (HPRD) [PMID 16263121]; ABCA1 (IntAct/DIP) [PMID 25170080]; ABCE1 (BioGRID) [PMID 25659154]; ABL1 (IntAct) [PMID 17474147]; ABLIM1 (IntAct/BioGRID) [PMID 26496610]; ACAD10 (BioGRID) [PMID 26344197]; ACTA1 (IntAct) [PMID 18591676]; ACTB (IntAct/BioGRID/HPRD) [PMID 16944923, 26496610]; ACTC1 (BioGRID) [PMID 30890647]; ACTG1 (IntAct/BioGRID/HPRD) [PMID 16263121, 26496610]; ACTN1 (HPRD) [PMID 16263121]; ACTN4 (IntAct/BioGRID/HPRD) [PMID 16944923, 26496610]; ACTR2 (IntAct/BioGRID) [PMID 26496610]; ACTR3 (IntAct/BioGRID) [PMID 26496610]; ADAMTSL4 (IntAct/BioGRID) [PMID 25416956, 32814053]; ADARB1 (BioGRID) [PMID 32433965]; ADRB2 (BioGRID) [PMID 23798571]; AFAP1 (IntAct/BioGRID) [PMID 26496610]; AGO3 (IntAct/BioGRID) [PMID 19167051]; AGR2 (BioGRID) [PMID 30575818]; AHCY (IntAct/BioGRID) [PMID 28877994, 35831314]; AHNAK (BioGRID) [PMID 35831314]; AIFM1 (BioGRID) [PMID 35831314]; AIMP2 (BioGRID) [PMID 31792442, 35546148].
FLNA interacts with AKAP12 (BioGRID) [PMID 22863883]; AKT3 (IntAct/BioGRID) [PMID 30833792]; ALDOA (HPRD) [PMID 16263121]; ALKBH3 (BioGRID) [PMID 25944111]; ALKBH8 (IntAct/BioGRID) [PMID 30021884]; AMBRA1 (BioGRID) [PMID 37689310]; ANKRD13C-DT (IntAct/BioGRID) [PMID 32296183]; ANKRD55 (BioGRID) [PMID 31620119]; ANLN (IntAct/BioGRID) [PMID 26496610, 31586073]; ANTXR1 (IntAct/BioGRID) [PMID 26496610]; ANXA2 (IntAct/BioGRID) [PMID 26496610]; ANXA6 (HPRD) [PMID 16944923]; AP2A1 (IntAct/BioGRID) [PMID 26496610]; AP2B1 (IntAct/BioGRID) [PMID 26496610]; AP2M1 (IntAct/BioGRID) [PMID 26496610]; APC (IntAct/BioGRID) [PMID 20936779]; APOH (IntAct/BioGRID) [PMID 28514442]; APP (IntAct) [PMID 32814053]; AR (DIP/BioGRID/HPRD) [PMID 11043577, 12682292]; ARFGEF2 (BioGRID) [PMID 24089482]; ARHGAP11A (IntAct/BioGRID) [PMID 26496610]; ARHGAP21 (IntAct/BioGRID) [PMID 26496610]; ARHGAP24 (IntAct/DIP/HPRD) [PMID 16862148, 21926999]; ARPC1B (IntAct/BioGRID) [PMID 26496610, 36380368]; ARPC3 (IntAct/BioGRID) [PMID 26496610].
FLNA interacts with ARPC4 (IntAct/BioGRID) [PMID 26496610]; ARPC5L (IntAct/BioGRID) [PMID 26496610]; ARRB1 (IntAct/BioGRID/HPRD) [PMID 16611986, 17620599]; ARRB2 (IntAct/BioGRID/HPRD) [PMID 16611986, 17620599, 17984062]; ASB2 (BioGRID) [PMID 18799729, 21737450, 21750192, 24052262]; ASXL1 (BioGRID) [PMID 36180891]; ASXL2 (BioGRID) [PMID 36180891]; ATF2 (BIND) [PMID 15546613]; ATG16L1 (BioGRID) [PMID 37689310]; ATG9B (BioGRID) [PMID 34131310]; ATP1A1 (BioGRID) [PMID 35681168]; ATXN3 (BioGRID) [PMID 30455355]; AURKB (BioGRID) [PMID 31586073]; AXL (BioGRID) [PMID 35022314]; BANF1 (BioGRID) [PMID 19759913]; BAP1 (BioGRID) [PMID 35446349]; BASP1 (IntAct/BioGRID) [PMID 26496610]; BECN1 (IntAct) [PMID 32814053]; BIRC3 (BioGRID) [PMID 30948266]; BMI1 (IntAct) [PMID 34316702]; BMP2K (IntAct/BioGRID) [PMID 26496610]; BOD1 (IntAct) [PMID 32814053]; BRCA1 (BioGRID) [PMID 20305393, 22990118, 26831064]; BRCA2 (BIND/BioGRID/HPRD) [PMID 11602572]; BRD4 (BioGRID) [PMID 31239290].
FLNA interacts with BSG (BioGRID) [PMID 23463506]; BTF3 (BioGRID) [PMID 33644029]; BTK (IntAct/BioGRID) [PMID 21080425]; BTRC (BioGRID) [PMID 37689310]; CALCR (HPRD) [PMID 12531889]; CALD1 (BioGRID) [PMID 35271311]; CALM1 (BioGRID) [PMID 26496610, 35271311]; CALM2 (IntAct/BioGRID) [PMID 26496610, 35271311]; CALM3 (BioGRID) [PMID 26496610, 35271311]; CAMK1G (IntAct) [PMID 32814053]; CAMK2G (IntAct/BioGRID/HPRD) [PMID 11290523, 25241761]; CAMKK1 (IntAct) [PMID 32814053]; CAMKK2 (IntAct/BioGRID) [PMID 20562859]; CANX (DIP) [PMID 25170080]; CAPN6 (IntAct/BioGRID) [PMID 28514442, 33961781]; CAPZA1 (IntAct/BioGRID) [PMID 26496610]; CAPZA2 (IntAct/BioGRID) [PMID 26496610]; CAPZB (IntAct/BioGRID) [PMID 26496610, 35271311]; CARD8 (IntAct/BioGRID) [PMID 26186194, 28514442, 33961781]; CARM1 (BioGRID) [PMID 35831314]; CASR (DIP/BioGRID/HPRD) [PMID 11390379, 11390380]; CASS4 (IntAct) [PMID 31413325]; CAV1 (HPRD) [PMID 10637311]; CAV2 (IntAct/BioGRID) [PMID 31980649]; CBL (BioGRID) [PMID 36470425].
FLNA interacts with CCDC141 (IntAct) [PMID 32814053]; CCDC6 (BioGRID) [PMID 35831314]; CCDC8 (BioGRID) [PMID 24711643]; CCNB1 (BioGRID/HPRD) [PMID 17408621]; CCNB2 (IntAct) [PMID 17408621]; CCNF (BioGRID) [PMID 36114006]; CCT8 (BioGRID) [PMID 35831314]; CD44 (IntAct/BioGRID) [PMID 26496610]; CD59 (IntAct/BioGRID) [PMID 26496610]; CD81 (BioGRID) [PMID 23463506]; CDC25C (BioGRID) [PMID 21325883]; CDC42 (HPRD) [PMID 10051605]; CDC73 (BioGRID) [PMID 27462432]; CDCA5 (BioGRID) [PMID 31010829]; CDH1 (BioGRID) [PMID 25468996]; CDK1 (BioGRID) [PMID 17408621]; CDK2 (BioGRID) [PMID 21319273]; CDK9 (BioGRID) [PMID 26209609]; CEACAM1 (HPRD) [PMID 16291724]; CENPA (IntAct/DIP) [PMID 20080577]; CEP162 (IntAct/BioGRID) [PMID 26496610]; CEP63 (IntAct) [PMID 35709258]; CFL1 (IntAct/BioGRID) [PMID 26496610]; CFL2 (IntAct/BioGRID) [PMID 26496610]; CFTR (IntAct) [PMID 29924966, 36012204].
FLNA interacts with CHD2 (IntAct/BioGRID) [PMID 30021884]; CHMP4B (IntAct/BioGRID) [PMID 26496610, 31586073]; CHMP4C (BioGRID) [PMID 31586073]; CIAO1 (BioGRID) [PMID 37689310]; CIC (BioGRID) [PMID 29844126]; CIT (BioGRID) [PMID 31586073]; CLINT1 (IntAct/BioGRID) [PMID 26496610]; CLTA (IntAct/BioGRID) [PMID 26496610]; CLTB (IntAct/BioGRID) [PMID 26496610]; CLTC (IntAct/BioGRID) [PMID 26496610]; CMIP (BioGRID/HPRD) [PMID 15128042]; COBL (IntAct/BioGRID) [PMID 26496610]; COP1 (BioGRID) [PMID 37689310]; CORO1B (IntAct/BioGRID) [PMID 26496610]; CORO1C (IntAct/BioGRID) [PMID 26496610]; CORO2A (IntAct/BioGRID) [PMID 26496610]; CPLX1 (BioGRID) [PMID 22939629]; CPM (IntAct/BioGRID) [PMID 26496610]; CRACD (IntAct/BioGRID) [PMID 26496610]; CRK (IntAct/BioGRID) [PMID 17474147, 25241761]; CRLF3 (IntAct) [PMID 32814053]; CRY1 (BioGRID) [PMID 25756610]; CRY2 (BioGRID) [PMID 25756610]; CRYBA2 (IntAct) [PMID 32814053]; CTBP1 (IntAct) [PMID 31041561].
FLNA interacts with CTCF (BIND) [PMID 15669143]; CTSD (BioGRID) [PMID 35831314]; CTTN (IntAct/BioGRID) [PMID 26496610, 28877994, 35271311, 35831314]; CUL2 (BioGRID) [PMID 35831314]; CUL3 (IntAct/BioGRID) [PMID 21145461, 35563538]; CUL4B (BioGRID) [PMID 34026424]; CUL7 (BioGRID) [PMID 24711643]; CYBRD1 (IntAct/BioGRID) [PMID 26496610]; CYLD (BioGRID) [PMID 27591049, 31762063]; CYSRT1 (IntAct) [PMID 32296183]; DAB2 (IntAct/BioGRID) [PMID 26496610]; DAPK3 (IntAct/BioGRID) [PMID 26496610]; DBN1 (IntAct/BioGRID) [PMID 22939629, 26496610]; DCAF10 (BioGRID) [PMID 37689310]; DCAF11 (BioGRID) [PMID 37689310]; DCAF12 (BioGRID) [PMID 37689310]; DCAF13 (BioGRID) [PMID 37689310]; DCAF15 (BioGRID) [PMID 31452512]; DCAF16 (BioGRID) [PMID 37689310]; DCAF17 (BioGRID) [PMID 37689310]; DCAF4 (BioGRID) [PMID 37689310]; DCAF6 (BioGRID) [PMID 36688959, 37689310]; DCAF7 (BioGRID) [PMID 37689310]; DCAF8 (BioGRID) [PMID 37689310]; DCN (BioGRID/HPRD) [PMID 12106908].
FLNA interacts with DDB1 (BioGRID) [PMID 35831314]; DDIT4L (IntAct/BioGRID) [PMID 32296183]; DDX17 (DIP) [PMID 20080577]; DDX3X (DIP) [PMID 20080577]; DDX5 (DIP) [PMID 20080577]; DET1 (BioGRID) [PMID 37689310]; DHX8 (IntAct/BioGRID) [PMID 30021884]; DISC1 (IntAct/BioGRID) [PMID 29961565]; DIXDC1 (IntAct/BioGRID) [PMID 26496610]; DMD (DIP) [PMID 25170080]; DMWD (IntAct/BioGRID) [PMID 19615732]; DNAAF5 (BioGRID) [PMID 26344197]; DNAJB11 (BioGRID) [PMID 35831314]; DND1 (IntAct/BioGRID) [PMID 30021884]; DOK2 (IntAct/BioGRID) [PMID 31980649]; DPP9 (BioGRID) [PMID 27614019]; DRD1 (HPRD) [PMID 10692483]; DRD2 (BIND/DIP/BioGRID/HPRD) [PMID 10692483, 11320256, 11911837, 12181426]; DRD3 (BIND/DIP/BioGRID/HPRD) [PMID 10692483, 11320256, 11911837]; DSG2 (IntAct/BioGRID) [PMID 26496610]; DSP (DIP) [PMID 20080577]; DTL (BioGRID) [PMID 37689310]; DTX3 (BioGRID) [PMID 33403043]; DUX4 (IntAct/BioGRID) [PMID 26816005]; DYNC1H1 (BioGRID) [PMID 22863883, 35831314].
FLNA interacts with DYNC1LI1 (BioGRID) [PMID 22863883]; DYNC1LI2 (BioGRID) [PMID 22863883]; E2F1 (BIND) [PMID 11799066, 11799067]; E2F2 (BIND) [PMID 11799066]; E2F3 (BIND) [PMID 11799066]; E2F4 (BIND) [PMID 11799066, 11799067, 15525513, 15782160]; ECT2 (BioGRID) [PMID 22990118, 31586073]; EED (BioGRID) [PMID 37689310]; EEF1A1 (BioGRID) [PMID 35831314]; EEF2 (BioGRID/HPRD) [PMID 16263121, 35831314]; EFTUD2 (BioGRID) [PMID 28515276]; EHMT2 (IntAct) [PMID 26028330]; EIF3F (BioGRID) [PMID 31527668]; EIF3H (HPRD) [PMID 16263121]; EIF3M (HPRD) [PMID 16263121]; EIF4A1 (DIP) [PMID 20080577]; ELL2 (IntAct) [PMID 32814053]; ELP1 (BioGRID) [PMID 18303054]; EP300 (BioGRID) [PMID 33742100]; EPRS1 (BioGRID) [PMID 35831314]; EPS15 (IntAct/BioGRID) [PMID 26496610]; ERBB3 (HPRD) [PMID 16729043]; ERCC8 (BioGRID) [PMID 34581821, 37689310]; ESR1 (IntAct/BioGRID) [PMID 21182205, 25604459]; ESR2 (IntAct) [PMID 25604459].
FLNA interacts with EZH2 (BioGRID) [PMID 33849069, 36517590]; F3 (BioGRID/HPRD) [PMID 9490735]; FABP1 (IntAct/BioGRID) [PMID 25416956, 25910212]; FAM117B (IntAct) [PMID 32814053]; FAM90A1 (IntAct/BioGRID) [PMID 26186194, 28514442, 33961781]; FANCD2 (BioGRID) [PMID 31180492]; FASN (BioGRID/HPRD) [PMID 16263121, 35831314]; FBLIM1 (BioGRID/HPRD) [PMID 12679033, 24165133, 33961781]; FBP1 (BioGRID) [PMID 32041737]; FBXW11 (BioGRID) [PMID 25900982]; FBXW5 (BioGRID) [PMID 37689310]; FBXW7 (BioGRID) [PMID 33658012]; FBXW8 (BioGRID) [PMID 37689310]; FGD5 (BioGRID) [PMID 33762435]; FILIP1 (BioGRID) [PMID 12055638]; FLII (IntAct/BioGRID) [PMID 26496610]; FLNB (IntAct/BioGRID/HPRD) [PMID 12393796, 22939629, 26344197, 26496610, 35831314]; FLNC (BioGRID) [PMID 35831314]; FLOT1 (IntAct/BioGRID) [PMID 26496610]; FLOT2 (IntAct/BioGRID) [PMID 26496610]; FMR1 (IntAct) [PMID 31413325]; FN1 (IntAct/BioGRID) [PMID 19738201]; FOLR1 (BioGRID) [PMID 34185411]; FOXC1 (IntAct) [PMID 15684392]; FOXRED2 (IntAct/BioGRID) [PMID 22119785].
FLNA interacts with FSCN1 (IntAct/BioGRID) [PMID 26496610]; FURIN (HPRD) [PMID 9412467]; FXR1 (IntAct/BioGRID) [PMID 21653829]; FYN (IntAct) [PMID 17474147]; FZR1 (BioGRID) [PMID 33306668]; G3BP1 (IntAct/BioGRID) [PMID 19615732]; GABARAPL1 (IntAct) [PMID 20562859]; GABPB2 (IntAct) [PMID 32814053]; GALNT10 (IntAct) [PMID 32814053]; GAPDH (HPRD) [PMID 16263121]; GART (BioGRID) [PMID 35831314]; GJA1 (BioGRID) [PMID 35391932]; GLDC (BioGRID) [PMID 34244482]; GNAI1 (IntAct/BioGRID) [PMID 26496610]; GNAI2 (HPRD) [PMID 16263121]; GNAS (IntAct/BioGRID) [PMID 26496610]; GNB2 (IntAct/BioGRID) [PMID 26496610, 37689310]; GNG12 (IntAct/BioGRID) [PMID 26496610]; GP1BA (IntAct/BioGRID/HPRD) [PMID 11700320, 18299448, 25241761]; GPC1 (BioGRID) [PMID 27576135]; GPSM3 (IntAct) [PMID 32814053]; GRB2 (IntAct/BioGRID) [PMID 12577067, 17474147, 21706016]; GRIK1 (HPRD) [PMID 11943148]; GRIK3 (HPRD) [PMID 11943148]; GRM4 (HPRD) [PMID 11943148].
FLNA interacts with GRM5 (HPRD) [PMID 11943148]; GRM7 (HPRD) [PMID 11943148]; GRM8 (HPRD) [PMID 11943148]; GRN (IntAct) [PMID 26370502]; GRWD1 (BioGRID) [PMID 37689310]; GSDME (BioGRID) [PMID 36411454]; GSK3B (BioGRID) [PMID 30711629]; GSN (IntAct/BioGRID) [PMID 26496610]; H3-3A (BIND) [PMID 15669143]; H3-3B (BIND) [PMID 15669143]; H3C1 (BioGRID) [PMID 26527279]; H3C10 (BioGRID) [PMID 26527279]; H3C11 (BioGRID) [PMID 26527279]; H3C12 (BioGRID) [PMID 26527279]; H3C2 (BioGRID) [PMID 26527279]; H3C3 (BioGRID) [PMID 26527279]; H3C4 (BioGRID) [PMID 26527279]; H3C6 (BioGRID) [PMID 26527279]; H3C7 (BioGRID) [PMID 26527279]; H3C8 (BioGRID) [PMID 26527279]; HDAC1 (BioGRID) [PMID 34709266]; HDAC2 (BioGRID) [PMID 30737378]; HDAC5 (BioGRID) [PMID 21081666]; HDAC6 (BioGRID) [PMID 35676659]; HDLBP (BioGRID) [PMID 36244648].
FLNA interacts with HERC2 (IntAct) [PMID 29426014]; HEXIM1 (BioGRID) [PMID 29845934]; HEY1 (BioGRID) [PMID 27129302]; HJURP (DIP) [PMID 20080577]; HMGB2 (IntAct/BioGRID) [PMID 26496610, 31694235]; HNF4A (BIND) [PMID 14988562]; HNRNPA1 (BioGRID) [PMID 25324306]; HNRNPD (BioGRID) [PMID 15231747]; HNRNPH1 (BioGRID) [PMID 35831314]; HNRNPM (BioGRID) [PMID 35831314]; HNRNPU (DIP) [PMID 20080577]; HSP90AA1 (BioGRID) [PMID 16263121]; HSP90AB1 (IntAct/BioGRID/HPRD) [PMID 16263121, 25241761, 26496610]; HSPA1A (BioGRID/HPRD) [PMID 16263121, 32687490]; HSPA1B (BioGRID/HPRD) [PMID 16263121, 32687490]; HSPA5 (BioGRID) [PMID 35831314, 36042349]; HSPA6 (IntAct/BioGRID) [PMID 32296183]; HSPA7 (BioGRID) [PMID 32687490]; HSPA8 (BioGRID) [PMID 32687490, 35831314]; HSPB7 (IntAct/BioGRID) [PMID 25416956, 28514442, 32296183, 33961781]; HSPH1 (HPRD) [PMID 16263121]; IARS2 (HPRD) [PMID 16263121]; ICAM1 (BioGRID) [PMID 23463506]; IFI16 (BioGRID) [PMID 31665637]; IFI35 (IntAct) [PMID 32814053].
FLNA interacts with IGSF8 (BioGRID) [PMID 23463506]; IKBIP (BioGRID) [PMID 22939629]; IKBKB (IntAct) [PMID 14743216]; IKBKG (IntAct) [PMID 14743216]; ILF2 (BioGRID) [PMID 22939629]; IMPDH2 (BioGRID) [PMID 35831314]; INF2 (IntAct/BioGRID) [PMID 26496610]; INS (BioGRID) [PMID 32457219]; INSIG1 (BioGRID) [PMID 32322062]; INSIG2 (BioGRID) [PMID 32322062]; IQCB1 (IntAct/BioGRID) [PMID 21565611]; IQGAP1 (IntAct/BioGRID) [PMID 26496610]; ISG15 (BioGRID) [PMID 16009940, 33024031]; ITGA2B (IntAct/DIP) [PMID 25849143]; ITGA4 (IntAct/BioGRID) [PMID 10604475, 22623428]; ITGB1 (IntAct/BioGRID/HPRD) [PMID 9722563, 10604475, 11807098, 15225631, 17690686, 18177638]; ITGB1BP2 (IntAct) [PMID 32814053]; ITGB3 (IntAct/DIP/BioGRID) [PMID 11807098, 25849143]; ITGB4 (IntAct) [PMID 15225631]; ITGB5 (HPRD) [PMID 16355270]; ITGB6 (BioGRID) [PMID 11807098]; ITGB7 (IntAct/DIP/BioGRID/HPRD) [PMID 11781567, 15225631, 17690686, 21926999]; ITPR3 (IntAct/BioGRID) [PMID 26496610]; ITPRID2 (IntAct/BioGRID) [PMID 26496610]; JUN (BIND/IntAct) [PMID 15546613, 25609649].
FLNA interacts with JUP (IntAct/BioGRID) [PMID 26496610]; KARS1 (BioGRID) [PMID 35831314]; KAT6A (BioGRID) [PMID 36180891]; KATNB1 (BioGRID) [PMID 37689310]; KATNIP (IntAct) [PMID 26714646]; KBTBD4 (BioGRID) [PMID 33417871]; KCND2 (BioGRID) [PMID 20498229]; KCNE4 (BioGRID) [PMID 20498229]; KCNJ2 (IntAct/HPRD) [PMID 12923176]; KCTD10 (IntAct/BioGRID) [PMID 26496610]; KCTD13 (IntAct) [PMID 32814053]; KCTD17 (IntAct) [PMID 32814053]; KCTD9 (BioGRID) [PMID 36055981]; KDM1A (BioGRID) [PMID 34709266]; KDM6B (BioGRID) [PMID 30224337]; KIF11 (DIP) [PMID 25170080]; KIF14 (BioGRID) [PMID 31586073]; KIF20A (BioGRID) [PMID 31586073]; KIF23 (BioGRID) [PMID 31586073]; KIF5B (BioGRID) [PMID 35831314]; KLHL12 (IntAct/BioGRID) [PMID 25416956, 32296183]; KRT1 (HPRD) [PMID 16944923]; KRT10 (HPRD) [PMID 16944923]; KRT8 (HPRD) [PMID 16944923]; LAD1 (BioGRID) [PMID 33961781].
FLNA interacts with LARP7 (BioGRID) [PMID 29845934]; LDHA (HPRD) [PMID 16263121]; LGALS1 (BioGRID) [PMID 22939629]; LGALS14 (IntAct/BioGRID) [PMID 25416956, 27107012, 32296183]; LGALS9 (BioGRID) [PMID 31995728]; LIG4 (BioGRID) [PMID 22990118]; LIMA1 (IntAct/BioGRID) [PMID 26496610]; LMBR1L (BioGRID) [PMID 31073040]; LMNA (BioGRID/HPRD) [PMID 16248985, 22412018]; LMO7 (DIP) [PMID 20080577]; LPIN1 (IntAct) [PMID 32814053]; LRRC31 (BioGRID) [PMID 33005030]; LRRK2 (IntAct) [PMID 31046837]; LUC7L2 (BioGRID) [PMID 35831314]; LUZP1 (IntAct/BioGRID) [PMID 26496610]; MAGEC3 (IntAct) [PMID 32814053]; MAMDC2 (IntAct/BioGRID) [PMID 30021884]; MAP1B (BioGRID) [PMID 35777956]; MAP2K4 (HPRD) [PMID 9006895]; MAP3K1 (IntAct) [PMID 14743216]; MAP3K2 (IntAct/BioGRID) [PMID 30021884]; MAP3K3 (IntAct/BioGRID) [PMID 14743216, 25241761]; MAP3K7 (IntAct) [PMID 14743216]; MAP4 (BioGRID) [PMID 35831314]; MAPK14 (IntAct/BioGRID/HPRD) [PMID 11390380, 20936779].
FLNA interacts with MAPRE1 (IntAct/BioGRID) [PMID 26496610]; MAPT (IntAct) [PMID 35063084]; MARS1 (BioGRID) [PMID 35831314]; MAU2 (BioGRID) [PMID 31010829]; MCM2 (BioGRID) [PMID 25963833]; MCM5 (BioGRID) [PMID 25963833]; MCPH1 (BioGRID) [PMID 29150431]; MDC1 (BioGRID) [PMID 22990118]; MDH1 (HPRD) [PMID 16263121]; MDP1 (BioGRID) [PMID 28675297]; MEPCE (BioGRID) [PMID 29845934]; METTL14 (IntAct/BioGRID) [PMID 29507755]; MISP (IntAct/BioGRID) [PMID 26496610]; MOSPD2 (IntAct) [PMID 29858488]; MPRIP (IntAct/BioGRID) [PMID 26496610]; MT2A (IntAct) [PMID 32814053]; MTCH2 (BioGRID) [PMID 27684187]; MTDH (BioGRID) [PMID 22199357]; MTHFD1 (HPRD) [PMID 16263121]; MTNAP1 (IntAct) [PMID 32814053]; MTNR1A (IntAct/BioGRID/HPRD) [PMID 17215244, 26514267]; MTNR1B (IntAct/BioGRID/HPRD) [PMID 17215244, 26514267]; MYB (IntAct) [PMID 18548008]; MYBL2 (BioGRID) [PMID 18548008]; MYC (IntAct/BioGRID) [PMID 21150319, 29467282, 35013218, 36424410].
FLNA interacts with MYCN (BioGRID) [PMID 35013218]; MYG1 (HPRD) [PMID 16263121]; MYH11 (IntAct/BioGRID) [PMID 26496610]; MYH9 (IntAct/BioGRID/HPRD) [PMID 16263121, 22939629, 26496610]; MYO18A (IntAct/BioGRID) [PMID 26496610]; MYO19 (IntAct/BioGRID) [PMID 26496610]; MYO1B (IntAct/BioGRID) [PMID 26496610]; MYO1C (IntAct/BioGRID) [PMID 26496610]; MYO1E (IntAct/BioGRID) [PMID 26496610]; MYO5A (IntAct/BioGRID) [PMID 26496610]; MYO5C (IntAct/BioGRID) [PMID 26496610]; MYO6 (IntAct/BioGRID) [PMID 26496610]; MYOT (HPRD) [PMID 11038172]; MYOZ1 (IntAct/BioGRID) [PMID 32296183, 32814053]; NAA40 (BioGRID) [PMID 33916271]; NANS (HPRD) [PMID 16263121]; NAPA (IntAct/BioGRID) [PMID 28877994, 35831314]; NAPG (IntAct) [PMID 28877994]; NBR1 (BioGRID) [PMID 33545068]; NCOA4 (IntAct) [PMID 32814053]; NDN (BioGRID) [PMID 32529326]; NECTIN3 (IntAct) [PMID 32814053]; NEXN (IntAct/BioGRID) [PMID 26496610]; NIPBL (BioGRID) [PMID 31010829]; NLE1 (BioGRID) [PMID 37689310].
FLNA interacts with NLGN3 (IntAct/BioGRID) [PMID 25464930]; NLRP12 (IntAct) [PMID 32226298]; NMD3 (BioGRID) [PMID 26344197]; NPHP1 (BioGRID/HPRD) [PMID 12006559]; NPM1 (DIP/BioGRID) [PMID 20080577, 23402259]; NR2C2 (BioGRID) [PMID 30463901]; NREP (BioGRID) [PMID 25336651]; NRP1 (IntAct) [PMID 24021649]; NSD2 (BioGRID) [PMID 31248990]; NTRK1 (BioGRID) [PMID 25921289]; NUDCD2 (BioGRID) [PMID 32665550]; NUDT5 (BioGRID) [PMID 33961781]; NUMA1 (HPRD) [PMID 16263121]; NUP43 (BioGRID) [PMID 37689310]; NUPR1 (BioGRID) [PMID 32780723]; OBSL1 (BioGRID) [PMID 24711643]; OPRM1 (IntAct/HPRD) [PMID 14573758]; OTUD1 (IntAct/BioGRID) [PMID 19615732]; OTUD5 (IntAct/BioGRID) [PMID 19615732]; PABPC1 (BioGRID) [PMID 35831314]; PAFAH1B1 (BioGRID) [PMID 37689310]; PAGE4 (BioGRID) [PMID 32698014]; PAICS (BioGRID) [PMID 35831314]; PAK1 (IntAct/DIP/HPRD) [PMID 12198493, 17389360]; PALLD (IntAct/BioGRID) [PMID 26496610].
FLNA interacts with PALM (IntAct/BioGRID) [PMID 26496610]; PALM2AKAP2 (IntAct/BioGRID) [PMID 26496610]; PAN2 (BioGRID) [PMID 23398456]; PCBP1 (BioGRID) [PMID 35102251]; PCBP2 (HPRD) [PMID 8871564]; PCDH7 (BioGRID) [PMID 36762613]; PDE4B (BioGRID) [PMID 34039624]; PDIA3 (BioGRID) [PMID 26344197]; PDLIM7 (IntAct/BioGRID) [PMID 26496610]; PDS5A (BioGRID) [PMID 31010829]; PELO (IntAct/BioGRID) [PMID 32296183, 32814053]; PER2 (BioGRID) [PMID 35122331]; PFDN2 (BioGRID) [PMID 26344197]; PFDN4 (BioGRID) [PMID 26344197]; PFDN5 (BioGRID) [PMID 26344197]; PGK1 (HPRD) [PMID 16263121]; PHB1 (BioGRID) [PMID 27025967]; PHF21A (BioGRID) [PMID 34709266]; PHGDH (IntAct) [PMID 28877994]; PHLDB2 (IntAct/BioGRID) [PMID 20236936, 26496610]; PHLPP1 (BioGRID) [PMID 33397691]; PHOSPHO2 (IntAct/BioGRID) [PMID 32296183]; PIAS1 (BioGRID) [PMID 34537242]; PIGR (BioGRID) [PMID 34638806]; PIH1D1 (BioGRID) [PMID 28515276].
FLNA interacts with PIK3C2A (IntAct/BioGRID) [PMID 26496610]; PIK3R1 (IntAct) [PMID 17474147]; PINK1 (BioGRID) [PMID 31300519]; PKM (HPRD) [PMID 16263121]; PLCG1 (IntAct) [PMID 17474147]; PLEC (IntAct/BioGRID/HPRD) [PMID 16944923, 26496610]; PLEKHA4 (BioGRID) [PMID 31091453]; PLEKHA7 (IntAct) [PMID 28877994]; PLEKHF2 (IntAct/BioGRID) [PMID 32296183]; PLEKHG3 (IntAct/BioGRID) [PMID 26496610]; PML (BioGRID) [PMID 34795231]; POC1B (BioGRID) [PMID 37689310]; POC5 (IntAct) [PMID 35709258]; POLR1C (IntAct/DIP) [PMID 22307607]; POLR2A (BIND) [PMID 15899964]; PPME1 (BioGRID) [PMID 26499835]; PPP1CA (IntAct/BioGRID) [PMID 26496610]; PPP1CB (IntAct/BioGRID) [PMID 26496610]; PPP1CC (IntAct/BioGRID) [PMID 26496610]; PPP1R12A (IntAct/BioGRID) [PMID 26496610]; PPP1R18 (IntAct/BioGRID) [PMID 26496610]; PPP1R9B (IntAct/BioGRID) [PMID 26496610]; PRC1 (BioGRID) [PMID 31586073]; PREP (BioGRID) [PMID 35831314]; PRKAB2 (IntAct) [PMID 32814053].
FLNA interacts with PRKACB (IntAct) [PMID 15225631]; PRKCA (HPRD) [PMID 12704190]; PRKCZ (BioGRID) [PMID 29491746]; PRKDC (DIP/BioGRID/HPRD) [PMID 16263121, 20080577, 20305393]; PRKN (BioGRID) [PMID 35256949]; PRMT1 (BioGRID) [PMID 34728620]; PRNP (IntAct/BioGRID) [PMID 29791485]; PRPF19 (IntAct/BioGRID) [PMID 30021884, 35831314]; PRPF8 (BioGRID) [PMID 28515276]; PRR5 (IntAct) [PMID 17461779]; PSAT1 (HPRD) [PMID 16263121]; PSEN1 (IntAct/DIP/HPRD) [PMID 9437013, 10393925]; PSEN2 (IntAct/HPRD) [PMID 9437013]; PSMB5 (HPRD) [PMID 16263121]; PSMD10 (BioGRID) [PMID 35831314]; PSMD14 (BioGRID) [PMID 30745168]; PSMD3 (BioGRID) [PMID 35831314]; PSMD6 (BioGRID) [PMID 35831314]; PTBP1 (BioGRID) [PMID 35831314]; PTEN (IntAct/BioGRID) [PMID 21653829]; PTPN1 (BioGRID) [PMID 35831314]; PTPN12 (IntAct/BioGRID) [PMID 28675297, 31980649]; PWP1 (BioGRID) [PMID 37689310]; PXN (BIND) [PMID 15163412]; QARS1 (BioGRID) [PMID 35831314].
FLNA interacts with RAB1A (BioGRID) [PMID 35831314]; RAB8B (IntAct/BioGRID) [PMID 28514442]; RAC1 (HPRD) [PMID 10051605]; RAD51 (BioGRID) [PMID 20305393, 27391408]; RAF1 (BioGRID) [PMID 36244648]; RAI14 (IntAct/BioGRID) [PMID 26496610]; RALA (BioGRID/HPRD) [PMID 10051605]; RANBP2 (BioGRID) [PMID 22939629]; RARA (BioGRID) [PMID 23402259]; RASA1 (IntAct/BioGRID) [PMID 31980649]; RBBP4 (IntAct/DIP/BioGRID) [PMID 20080577, 32814053, 37689310]; RBBP5 (BioGRID) [PMID 37689310]; RBBP7 (DIP/BioGRID) [PMID 20080577, 37689310]; RBL1 (BIND) [PMID 11799066]; RBL2 (BIND) [PMID 11799066, 15525513]; RBM11 (IntAct) [PMID 32814053]; RBM39 (BioGRID) [PMID 22939629, 28302793]; RC3H2 (BioGRID) [PMID 30209976]; RCOR1 (BioGRID) [PMID 34709266]; REL (IntAct/BioGRID) [PMID 25416956]; RFLNA (IntAct/BioGRID) [PMID 25416956, 32296183]; RHOA (HPRD) [PMID 10051605]; RHOG (IntAct) [PMID 33513601]; RICTOR (IntAct/BioGRID) [PMID 17461779, 35973513]; RIGI (BioGRID) [PMID 32513696].
FLNA interacts with RIN3 (IntAct/BioGRID) [PMID 32552912]; RIOK1 (BioGRID) [PMID 21081503]; RIPK3 (IntAct) [PMID 14743216]; RNF113A (BioGRID) [PMID 35819319]; RNF146 (IntAct) [PMID 21799911]; RNF4 (BioGRID) [PMID 29180619]; RNF41 (BioGRID) [PMID 29560723]; RPA1 (BioGRID) [PMID 24332808]; RPA2 (BioGRID) [PMID 24332808]; RPA3 (BioGRID) [PMID 24332808]; RPL5 (HPRD) [PMID 16263121]; RPL7 (HPRD) [PMID 16263121]; RPLP0 (HPRD) [PMID 16263121]; RPN1 (IntAct) [PMID 28877994]; RPRD1B (IntAct) [PMID 28877994]; RPS23 (BioGRID) [PMID 22863883]; RPS3A (HPRD) [PMID 16263121]; RPS4X (HPRD) [PMID 16263121]; RPS6 (HPRD) [PMID 16263121]; RPS9 (IntAct) [PMID 17461779]; RPSA (IntAct/HPRD) [PMID 16263121, 28877994]; RRBP1 (IntAct) [PMID 28877994]; RRM1 (BioGRID) [PMID 35831314]; RSPRY1 (IntAct) [PMID 28877994]; RUFY1 (BioGRID) [PMID 36282215].
FLNA interacts with RUVBL1 (DIP) [PMID 20080577]; RUVBL2 (DIP) [PMID 20080577]; RYBP (IntAct) [PMID 32814053]; S100A10 (IntAct/BioGRID) [PMID 26496610]; SAFB (IntAct) [PMID 28877994]; SAMD12 (BioGRID) [PMID 31406141]; SAR1B (BioGRID) [PMID 35271311]; SCAMP2 (IntAct) [PMID 32814053]; SCARB2 (IntAct/BioGRID) [PMID 30833792]; SDC4 (IntAct) [PMID 28877994]; SEC13 (IntAct/BioGRID) [PMID 26496610, 28877994]; SEC23A (IntAct) [PMID 28877994]; SEC23B (IntAct) [PMID 28877994]; SEC24C (IntAct) [PMID 28877994]; SEC62 (BioGRID) [PMID 32788342]; SEH1L (IntAct) [PMID 28877994]; SELE (BioGRID/HPRD) [PMID 8609175]; SEMA7A (IntAct) [PMID 28877994]; SEPHS1 (IntAct) [PMID 28877994]; SEPTIN2 (IntAct) [PMID 28877994]; SEPTIN7 (IntAct/BioGRID) [PMID 28877994, 35271311]; SERF2 (HPRD) [PMID 16263121]; SERPINA5 (IntAct) [PMID 24388360]; SERPINH1 (IntAct) [PMID 28877994]; SET (IntAct) [PMID 28877994].
FLNA interacts with SETD1A (IntAct) [PMID 28877994]; SF1 (IntAct) [PMID 28877994]; SFPQ (IntAct) [PMID 28877994]; SGF29 (IntAct) [PMID 28877994]; SGTA (IntAct) [PMID 28877994]; SH2B3 (BioGRID/HPRD) [PMID 11163396]; SH3GL1 (IntAct) [PMID 28877994]; SH3KBP1 (IntAct) [PMID 28877994]; SHANK3 (IntAct/BioGRID) [PMID 21653829]; SHBG (BIND/BioGRID/HPRD) [PMID 15862967]; SHKBP1 (IntAct) [PMID 28877994]; SIGLEC10 (HPRD) [PMID 12055638]; SIK2 (BioGRID) [PMID 33947818]; SIPA1L3 (IntAct) [PMID 28877994]; SIRPA (BioGRID) [PMID 19299420]; SIRT6 (BioGRID) [PMID 24169447]; SIRT7 (BioGRID) [PMID 22586326]; SKIC8 (BioGRID) [PMID 37689310]; SLBP (IntAct) [PMID 28877994]; SLC3A2 (IntAct) [PMID 32814053]; SLFN11 (BioGRID) [PMID 33536335]; SLX4 (IntAct) [PMID 19596235]; SMAD3 (BIND/IntAct/BioGRID/HPRD) [PMID 15231748]; SMAD5 (HPRD) [PMID 11278410]; SMARCD1 (IntAct) [PMID 32814053].
FLNA interacts with SMN1 (IntAct) [PMID 28877994]; SMN2 (IntAct) [PMID 28877994]; SMTN (IntAct) [PMID 28877994]; SMU1 (BioGRID) [PMID 37689310]; SMURF1 (BioGRID) [PMID 23184937]; SNCA (BioGRID) [PMID 36634849]; SNRNP40 (BioGRID) [PMID 37689310]; SNRNP70 (IntAct) [PMID 28877994]; SNRPB (BioGRID) [PMID 35831314]; SNRPD2 (BioGRID) [PMID 35831314]; SNW1 (IntAct/BioGRID) [PMID 28877994, 32814053, 35831314]; SNX9 (IntAct) [PMID 28877994]; SORBS1 (IntAct) [PMID 28877994]; SORBS2 (IntAct/BioGRID) [PMID 26496610, 28877994]; SOX2 (BioGRID) [PMID 21280222]; SPANXD (IntAct/BioGRID) [PMID 32296183]; SPDL1 (BioGRID) [PMID 30258100]; SPECC1 (IntAct/BioGRID) [PMID 26496610]; SPINT1 (IntAct) [PMID 28877994]; SPTAN1 (IntAct/BioGRID/HPRD) [PMID 16263121, 16944923, 26496610, 28877994]; SPTBN1 (IntAct/BioGRID) [PMID 26496610, 28877994]; SPTBN2 (IntAct/BioGRID) [PMID 26496610]; SQSTM1 (IntAct/BioGRID) [PMID 27391408, 28877994]; SRC (IntAct/BioGRID) [PMID 20936779, 28877994]; SRRM2 (IntAct/BioGRID) [PMID 22939629, 28877994].
FLNA interacts with SRRT (IntAct) [PMID 28877994]; SRSF11 (BioGRID) [PMID 22939629]; SSH2 (IntAct/BioGRID) [PMID 26496610]; SSR1 (IntAct) [PMID 28877994]; STAG2 (BioGRID) [PMID 31010829]; STAU1 (BioGRID) [PMID 23125841, 36232890]; STIP1 (BioGRID) [PMID 33239621]; STOML2 (IntAct) [PMID 28877994]; STON2 (IntAct/BioGRID) [PMID 26496610, 28877994]; STRAP (BioGRID) [PMID 35831314]; SUMO2 (BioGRID) [PMID 32786267]; SVIL (IntAct/BioGRID) [PMID 20309963, 26496610]; SYK (BioGRID) [PMID 27614019]; SYNPO (IntAct/BioGRID) [PMID 26496610]; SYNPO2 (BioGRID) [PMID 20554076, 23434281]; TAB2 (IntAct) [PMID 14743216]; TAF1 (BIND) [PMID 15899964]; TANC2 (BioGRID) [PMID 33961781]; TCF4 (IntAct/BioGRID) [PMID 25416956]; TCP1 (HPRD) [PMID 16263121]; TDRD15 (BioGRID) [PMID 26344197]; TES (IntAct/BioGRID) [PMID 26496610, 28378594]; TGFB1 (BioGRID) [PMID 27684187]; TIPARP (BioGRID) [PMID 35439318]; TJP1 (IntAct/BioGRID/HPRD) [PMID 16944923].
FLNA interacts with TLE2 (BioGRID) [PMID 37689310]; TLE3 (BioGRID) [PMID 37689310]; TLR10 (HPRD) [PMID 16482509]; TMOD1 (IntAct/BioGRID) [PMID 26496610]; TMOD3 (IntAct/BioGRID) [PMID 26496610]; TNFRSF1B (IntAct) [PMID 14743216]; TNIP2 (BioGRID/HPRD) [PMID 12753905, 27609421]; TOP3B (BioGRID) [PMID 35748872]; TOR1AIP2 (BioGRID) [PMID 37689310]; TP53 (IntAct/BioGRID) [PMID 25144556, 32814053]; TP53BP1 (BioGRID) [PMID 22990118]; TP73 (BioGRID) [PMID 17825253]; TPM1 (IntAct/BioGRID) [PMID 26496610]; TPM2 (IntAct/BioGRID) [PMID 26496610]; TPM3 (HPRD) [PMID 16263121]; TPM4 (IntAct/BioGRID) [PMID 26496610]; TPRN (IntAct/BioGRID) [PMID 26496610]; TRA2B (BioGRID) [PMID 22939629]; TRAF2 (IntAct/BioGRID/HPRD) [PMID 10617615, 25241761]; TRIM24 (IntAct/DIP) [PMID 22307607]; TRIM33 (BioGRID) [PMID 36261009]; TRIM44 (BioGRID) [PMID 30922374, 35541909]; TRIM55 (BioGRID) [PMID 18157088]; TRIM6 (BioGRID) [PMID 31992359]; TRIM64 (BioGRID) [PMID 36229750].
FLNA interacts with TRIM67 (BioGRID) [PMID 36215168]; TRIO (BioGRID/HPRD) [PMID 11146652]; TRPC4AP (BioGRID) [PMID 37689310]; TSGA10 (BioGRID) [PMID 20797700]; TTN (IntAct/HPRD) [PMID 16902413]; TUBA1A (IntAct) [PMID 27291054]; TUBA1C (HPRD) [PMID 16944923]; TUBB (HPRD) [PMID 16944923]; TUBB3 (IntAct) [PMID 27291054]; TUBB4A (HPRD) [PMID 16944923]; TWF1 (IntAct/BioGRID) [PMID 26496610]; TXNDC16 (IntAct/BioGRID) [PMID 22119785]; TXNIP (BioGRID) [PMID 27437069, 31669268]; U2AF2 (BioGRID) [PMID 35831314]; UAP1 (IntAct/BioGRID) [PMID 26496610]; UBA1 (HPRD) [PMID 16263121]; UBE2M (BioGRID) [PMID 28581483]; UBQLN1 (BioGRID) [PMID 33277362]; UFL1 (BioGRID) [PMID 32807901]; ULK2 (IntAct) [PMID 20562859]; USP14 (BioGRID) [PMID 30425250]; USP15 (BioGRID) [PMID 32671073]; USP19 (BioGRID) [PMID 23500468]; USP45 (IntAct/BioGRID) [PMID 19615732]; UTRN (DIP) [PMID 25170080].
FLNA interacts with VBP1 (BioGRID) [PMID 26344197]; VCAM1 (IntAct/BioGRID) [PMID 19738201, 22623428]; VHL (BIND/BioGRID/HPRD) [PMID 8674032, 12169691]; VIM (HPRD) [PMID 16944923]; VIRMA (BioGRID) [PMID 29507755]; VMP1 (IntAct/BioGRID) [PMID 30833792]; WAPL (BioGRID) [PMID 31010829]; WBP1L (IntAct) [PMID 32814053]; WDR1 (IntAct/BioGRID) [PMID 26496610]; WDR12 (BioGRID) [PMID 37689310]; WDR26 (BioGRID) [PMID 37689310]; WDR5 (BioGRID) [PMID 33022573, 37689310]; WDR53 (BioGRID) [PMID 37689310]; WDR59 (BioGRID) [PMID 37689310]; WDR5B (BioGRID) [PMID 37689310]; WDR76 (BioGRID) [PMID 31353912, 37689310]; WDR82 (BioGRID) [PMID 37689310]; WDR83 (IntAct) [PMID 32814053]; WDTC1 (BioGRID) [PMID 37689310]; WSB1 (BioGRID) [PMID 37689310]; WSB2 (BioGRID) [PMID 37689310]; WTAP (IntAct/BioGRID) [PMID 29507755]; WWP2 (BioGRID) [PMID 31048545]; XIAP (BioGRID) [PMID 36243803]; XPO1 (HPRD) [PMID 16263121].
FLNA interacts with XRCC5 (DIP) [PMID 20080577]; XRCC6 (DIP) [PMID 20080577]; YWHAG (HPRD) [PMID 15324660]; YWHAZ (IntAct) [PMID 15161933]; ZBTB1 (BioGRID) [PMID 24657165]; ZBTB18 (IntAct/BioGRID) [PMID 35800763, 36414381]; ZBTB20 (IntAct/BioGRID) [PMID 26496610]; ZGRF1 (IntAct/BioGRID) [PMID 30021884]; ZMYM6 (IntAct) [PMID 32814053]; ZNF585A (BioGRID) [PMID 26496610]; ZNF598 (BioGRID) [PMID 28685749]; ZRANB1 (BioGRID) [PMID 35944360].
FLNA is in a complex with FILIP1 (CORUM) [PMID 23087206]; GP1BA (IntAct) [PMID 14681455, 16293600]; GP1BB (IntAct) [PMID 14681455, 16293600]; GP5 (IntAct) [PMID 14681455, 16293600]; GP9 (IntAct) [PMID 14681455, 16293600].